microRNA set: NONHSAG052830
Species: Homo sapiens
Database: miEAA, NPInter precursor

microRNAs (1):
hsa-mir-421
